biological_process (part 2 of 2)
Candida albicans SC5314, Gene Ontology annotations

A biological process is the execution of a genetically-encoded biological module or program. It consists of all the steps required to achieve the specific biological objective of the module. A biological process is accomplished by a particular set of molecular functions carried out by specific gene products (or macromolecular complexes), often in a highly regulated manner and in a particular temporal sequence.

Identifier: GO:0008150
Synonyms: biological process; physiological process
Child terms with annotated genes: cellular process (4137); reproductive process (180); multicellular organismal process (3); developmental process (84); growth (686); homeostatic process (169); biological process involved in interspecies interaction between organisms (342); biological phase (3); rhythmic process (1); response to stimulus (1188); localization (976); biological process involved in intraspecies interaction between organisms (174); biological regulation (1053); detoxification (66)
Aspect: biological process
Further genes annotated only to more specific terms: 3304
Evidence codes: ND no data

Genes annotated directly: involved in, ND, continued:
FRP6, CAALFM_C400190WA, CAALFM_C703780CA, CAALFM_C601560WA, CAALFM_C302690CA, CAALFM_C202310WA, C2_02080W_A, CIS304, CAALFM_C110060CA, CAALFM_C300190WA, CAALFM_C501090CA, CAALFM_C402740WA, CAALFM_C600090WA, CAALFM_C404440WA, CAALFM_CR01070WA, BIO3, CAALFM_C504710WA, CAALFM_CR05910WA, CAALFM_C207710WA, TIM22, IRR1, PGA11, CAALFM_C301180CA, CAALFM_C303920WA, ZDS1,
CAALFM_C703140WA, CAALFM_C603740WA, MSN5, CAALFM_C302060WA, CAALFM_CR05700CA, CAALFM_C703550CA, CAALFM_C201420CA, CAALFM_C503630CA, CAALFM_C206950CA, DDI1, PHB2, CAALFM_C105270CA, CAALFM_CR10750CA, CAALFM_C106620CA, CAALFM_C701480WA, CAALFM_C302630CA, CAALFM_C207810WA, C6_00220C_A, CAALFM_C502060WA, C2_02650C_A, IFK2, RFC52, CAALFM_C306420CA, CAALFM_C700450CA, CAALFM_C208170WA,
MET8, PRP13, CAALFM_C100530CA, CAALFM_C404870CA, CAALFM_C303770CA, CAALFM_C503870CA, CAALFM_C104340CA, CAALFM_C401230CA, C1_06490C_A, CR_10470C_A, CAALFM_C203170WA, CAALFM_C404400CA, CAALFM_C305300CA, CAALFM_C105650WA, CAALFM_C206890CA, CAALFM_C111430WA, ECM38, CAALFM_C403290WA, CAALFM_C111730WA, CAALFM_C404600CA, CAALFM_C101360CA, CAALFM_C403090WA, CAALFM_CR08280WA, CAALFM_C300610WA, PEL1,
CAALFM_C701670WA, ANT1, CHR1, CAALFM_C301100WA, CAALFM_C700240WA, CAALFM_C105330CA, CAALFM_C106910CA, CAALFM_C303860WA, CAALFM_C701130CA, AXL1, CAALFM_C300500CA, RVB1, CAALFM_C100760WA, SUL2, CAALFM_CR01550CA, NOP6, CAALFM_C501260WA, BIO32, CAALFM_C206030WA, CAALFM_C306390WA, CAALFM_C703500WA, CAALFM_C101340CA, CAALFM_C105490CA, CAALFM_C400030CA, CAALFM_C703620CA,
SPS20, CAALFM_C501420WA, CAALFM_C300730WA, VTC4, CAALFM_CR04390CA, CAALFM_C700500WA, CAALFM_C202820CA, CAALFM_C300210CA, RMT2, CAALFM_C400810CA, GYP7, CAALFM_CR06620WA, CAALFM_C600800CA, CAALFM_C500050WA, RIP1, C3_03000W_A, CPD2, CAALFM_C303830WA, CAALFM_C207790CA, CAALFM_C207080CA, CAALFM_C601960WA, CAALFM_C400380WA, C2_05600W_A, CAALFM_C204430WA, CAALFM_C602560WA,
CAALFM_C109910CA, CAALFM_C701680CA, CAALFM_C305860CA, CAALFM_C703270WA, YKE2, CAALFM_CR04270CA, C3_03130C_A, CAALFM_C404970CA, CAALFM_C207920WA, CIS308, CAALFM_C702120CA, CAALFM_CR03320CA, TIF4631, CAALFM_CR03700CA, ISC1, CAALFM_C703580CA, CAALFM_C202230CA, CAALFM_C105280WA, CAALFM_C103510CA, CAALFM_C204120CA, CAALFM_C402450WA, EMP24, C1_09950C_A, AIF1, MMS2,
CAALFM_CR06510WA, CAALFM_C205290CA, CAALFM_CR02380CA, CAALFM_C210810WA, CAALFM_C603600CA, CAALFM_C302180CA, CAALFM_C209050CA, CAALFM_C502590CA, CAALFM_C203460CA, C4_02680C_A, CAALFM_C105690CA, TFS1, MMD1, CAALFM_C210200WA, CAALFM_C304310CA, AGE2, CAALFM_C402160CA, CAALFM_C102210WA, CAALFM_C704060WA, CAALFM_C405740CA, YAE1, CAALFM_C305080WA, CAALFM_C107960WA, CAALFM_CR05900WA, CAALFM_CR05860WA,
NPL6, CAALFM_C207760WA, CAALFM_C204100WA, COX9, CAALFM_C306640WA, DBP3, CAALFM_C305280CA, CAALFM_C401800WA, CAALFM_CR10440WA, CAALFM_C400800WA, CAALFM_C113390WA, C3_04100W_A, CAALFM_C111940CA, CAALFM_C207140WA, TLO4, CAALFM_C502640WA, CAALFM_C304750WA, CAALFM_C400940WA, CAALFM_C501350WA, CAALFM_C602370CA, CAALFM_C107060CA, CAALFM_C704150WA, CAALFM_C505040WA, ATO2, MDJ2,
CAALFM_C114580CA, CAALFM_C107040CA, CAALFM_C301130CA, CAALFM_C401130CA, CAALFM_CR05450CA, CAALFM_C106870CA, CAALFM_C109070WA, ASM3, BLM3, C3_04150W_A, CAALFM_C503120WA, CAALFM_C104800CA, SAC3, CAALFM_C504960WA, C2_06610C_A, CAALFM_C404660CA, CAALFM_CR04940WA, CAALFM_C302010CA, CAALFM_C200620CA, CAALFM_CR09510CA, CAALFM_C209600CA, CAALFM_C600680CA, CAALFM_C303540WA, MRV4, CAALFM_C105610WA,
CAALFM_CR08940WA, CAALFM_C200560WA, CAALFM_C204990WA, CAALFM_C200900WA, CAALFM_C702430CA, PGA42, CAALFM_CR04120CA, CAALFM_C202660WA, RXT3, CAALFM_C303620CA, CAALFM_C206160WA, FUM11, CAALFM_CR08980CA, MED16, CAALFM_C302670WA, ITS1, CAALFM_C703260CA, CAALFM_CR08350WA, MSO1, CAALFM_C208920WA, CAALFM_CR07460CA, CAALFM_C505440CA, CAALFM_C304230WA, CAALFM_C207630CA, CAALFM_C303820CA,
CAALFM_C301640CA, CAALFM_C205760CA, C1_05550C_A, CAALFM_C400610WA, CAALFM_C702360WA, CAALFM_CR05330WA, UCF1, CAALFM_CR10630WA, C7_03470W_A, CAALFM_C501470CA, CAALFM_C208350CA, PIM1, CAALFM_C103140WA, CAALFM_C600360CA, CAALFM_C406620CA, PRO2, ATP14, CAALFM_CR01600CA, CAALFM_C307420WA, GCD11, CAALFM_C110170WA, CAALFM_C114550CA, CAALFM_C700200WA, CAALFM_C504460CA, CAALFM_C307590WA,
CAALFM_C201160WA, CAALFM_C102030CA, CAALFM_CR09090CA, CAALFM_C101950CA, CAALFM_C406290WA, CAALFM_C301420CA, CAALFM_C101250WA, CAALFM_C703820CA, CAALFM_CR01020CA, CAALFM_C207420WA, CAALFM_C402110WA, MAK5, VMA8, CAALFM_C501990WA, CAALFM_C203490CA, GYP5, CAALFM_C302250CA, ARX1, CAALFM_C306680CA, WHI3, CAALFM_C404630CA, KTI12, CAALFM_C306610WA, CAALFM_C112710CA, CAALFM_C210870WA,
CR_06600C_A, CAALFM_C203000CA, CAALFM_C114320CA, NOP15, CAALFM_C604290WA, CAALFM_C202110CA, CAALFM_C304780CA, CAALFM_CR04980CA, CAALFM_C300530CA, PGA50, IHD2, CAALFM_C106720CA, CAALFM_C206930CA, CAALFM_C501530CA, COQ4, UBA4, CAALFM_C206280CA, PHO113, CAALFM_C401240CA, CAALFM_C301020WA, GLO1, CAALFM_C502330WA, CAALFM_C403770WA, CAALFM_C207540WA, PGA54,
CAALFM_C107790CA, MRV5, CAALFM_C300620CA, NBP35, CAALFM_CR07500WA, TOM1, CAALFM_C300440WA, CAALFM_CR00310CA, CAALFM_C700850WA, CBR1, CAALFM_C404720WA, CAALFM_C110850WA, CAALFM_C106540CA, CAALFM_CR00470WA, CAALFM_C403680CA, CAALFM_CR05360CA, CAALFM_C604060WA, PDC12, BFR1, CAALFM_C113380WA, CAALFM_C307600WA, CAALFM_C301590WA, CAALFM_CR06380CA, CAALFM_C202710CA, CAALFM_CR00600CA,
C1_12980W_A, CAALFM_C202300WA, CAALFM_C113720WA, CAALFM_C602280WA, CAALFM_CR05750WA, SYS1, CAALFM_C600500CA, C4_01620C_A, TLO8, C1_08970W_A, PAM18, CAALFM_C405390WA, CAALFM_C108470WA, CAALFM_C500620WA, CAALFM_C602790CA, CAALFM_C401860CA, CAALFM_C102890CA, CAALFM_CR06310WA, CAALFM_C407210WA, FLO9, PGA49, CAALFM_C103580WA, TKL1, PWP1, C2_05310C_A,
CAALFM_CR08720WA, CAALFM_C305900WA, CAALFM_C503530CA, CAALFM_CR09040WA, CAALFM_C602230WA, CAALFM_C501000CA, RPN6, CAALFM_C202490CA, CAALFM_C604300WA, ARO2, CAALFM_CR10830CA, CAALFM_C200600CA, CAALFM_CR09670CA, CAALFM_C106860WA, CAALFM_CR00830WA, CAALFM_C209670CA, CAALFM_C303530WA, RPN11, CAALFM_C204730WA, CAALFM_C303760WA, PRN3, NIF3, CAALFM_C301610WA, CAALFM_C600310WA, SPC2,
YHM2, CAALFM_C403160CA, C1_07320W_A, CAALFM_C106190CA, CAALFM_C103910CA, CAALFM_C202800WA, RPN9, CAALFM_C702370WA, NAR1, VPS53, CAALFM_C404820CA, CAALFM_C108800WA, NUP82, CAALFM_CR07300WA, CAALFM_C302360CA, LCB4, CAALFM_C104270CA, CAALFM_C111580WA, CAALFM_C112800WA, CAALFM_CR09560CA, CAALFM_C304810CA, CAALFM_C700880CA, CAALFM_C101630WA, OSM2, NAN1,
CAALFM_C206040CA, CAALFM_C400530CA, CAALFM_C109610WA, CAALFM_C104590WA, CAALFM_C201910WA, CAALFM_CR03860CA, CAALFM_C204740CA, CAALFM_C304620CA, MIS12, CAALFM_C110970WA, CAALFM_C102310CA, CAALFM_C103920CA, CAALFM_C400170WA, CAALFM_C305680WA, LDG3, CAALFM_C604440CA, CAALFM_C110520WA, CAALFM_C210790CA, CAALFM_CR01530CA, CAALFM_C205390CA, CAALFM_C307650CA, PGA18, CAALFM_C405380CA, ECM331, CAALFM_C601080CA,
HOC1, C1_01720C_A, CAALFM_C500040CA, TUS1, CAALFM_C702280WA, AHP1, CAALFM_C203210WA, CAALFM_C307140CA, CAALFM_C504390CA, CAALFM_C204080WA, CAALFM_C109940WA, CAALFM_CR03670WA, CAALFM_C405580CA, C1_10590W_A, RSC8, ERV29, RSC58, PGA55, CAALFM_C503000CA, CAALFM_C113590WA, CAALFM_C503880CA, SAM50, CAALFM_C203530WA, REX2, CAALFM_C503440WA,
CAALFM_C209870WA, CAALFM_C114090WA, CAALFM_CR03120WA, CAALFM_C207510WA, RGS2, CAALFM_C406790WA, CAALFM_C304350CA, CAALFM_C700790WA, CAALFM_C307900CA, CAALFM_CR10190CA, CAALFM_C307840CA, CAALFM_CR05010WA, PET100, CAALFM_C111010CA, CAALFM_C108900WA, CAALFM_CR03410WA, CAALFM_C208330WA, CAALFM_CR02500WA, MXR1, CAALFM_CR08440WA, CAALFM_C109820CA, CAALFM_C201660CA, CAALFM_C501430CA, CAALFM_C302030WA, CAALFM_C306950WA,
CAALFM_CR09990WA, CAALFM_C601890CA, PTC7, CAALFM_CR08710WA, ISA2, CAALFM_C206430CA, CAALFM_C500780CA, CFL5, SRO77, CAALFM_C107650WA, C2_09540W_A, CAALFM_C502070CA, CAALFM_C101290CA, CCT7, CAALFM_C106660WA, CAALFM_CR08830WA, SET6, CAALFM_C112580WA, SIK1, UTP21, CAALFM_C111370CA, CAALFM_C504310WA, CAALFM_C305320WA, POM152, CAALFM_C403740WA,
CAALFM_C205050CA, CAALFM_C200280CA, NAT5, CHS6, CAALFM_C202190CA, CAALFM_C207910CA, ATS1, CAALFM_CR03640CA, CAALFM_C701390WA, CAALFM_C600190WA, CAALFM_C108440CA, CAALFM_CR07340CA, CIS302, CAALFM_C207110CA, CAALFM_C110500WA, C3_02890C_A, CAALFM_C203340WA, MAM33, CAALFM_C504850WA, CAALFM_C104600CA, CAALFM_C202140CA, PHB12, CAALFM_C112640WA, CAALFM_C600550WA, XYL2,
CAALFM_C201800WA, CAALFM_C106500WA, CAALFM_C504480CA, CAALFM_C112280CA, CAALFM_C602090CA, CAALFM_C602430WA, CAALFM_C106840CA, TSR2, CAALFM_C302070CA, CAALFM_C405730WA, CAALFM_C106750WA, ALG9, CAALFM_C106420CA, CAALFM_C105220CA, LHS1, CAALFM_C503980WA, CAALFM_C110950CA, CAALFM_C114480WA, CAALFM_C208990CA, PGA14, ILV6, CAALFM_C111860WA, CAALFM_C205810WA, CAALFM_C110240CA, MTM1,
CAALFM_C207410WA, CAALFM_C107860WA, CAALFM_CR06650CA, CAALFM_C109000WA, CAALFM_CR06290CA, ERV1, CAALFM_CR04330WA, CAALFM_C101460WA, CAALFM_CR06570CA, EMP70, FZO1, CAALFM_C403500CA, CAALFM_C307940WA, CAALFM_C603780CA, YMX6, CAALFM_CR08470WA, CAALFM_C110330CA, CAALFM_CR08130WA, CAALFM_C103660WA, CAALFM_C702540WA, CAALFM_C208740WA, CAALFM_C202130CA, CAALFM_C108760WA, CRN1, CAALFM_C406150CA,
RHD2, CAALFM_C402570CA, CAALFM_C111770CA, CAALFM_C107390WA, CAALFM_C205130WA, CAALFM_C304190WA, CAALFM_C503170CA, CAALFM_C206570CA, CAALFM_C200360CA, CAALFM_C703000CA, COQ3, CAALFM_CR03080CA, DOS2, CAALFM_C103050WA, CAALFM_CR08590WA, CAALFM_C110230CA, OP4, CAALFM_C504870WA, CAALFM_C100470CA, C4_02650C_A, CAALFM_C201310WA, CAALFM_C505010WA, CAALFM_C104720WA, CYT1, CAALFM_CR09230CA,
TIM23, CAALFM_C307700WA, CAALFM_C405640CA, CAALFM_C304920CA, CAALFM_C108700WA, PSP1, CAALFM_C203260WA, IFF5, CAALFM_CR06970CA, NHP6A, CAALFM_CR03250CA, CAALFM_C703680WA, PUP3, CAALFM_C301430WA, CAALFM_C110570CA, C4_01640C_A, CAALFM_CR07540CA, CAALFM_C206780CA, C4_07260W_A, MTG2, CAALFM_C505200CA, COX19, INN1, CAALFM_C503950WA, TOM6,
CAALFM_C105830WA, CAALFM_C210650WA, CAALFM_C106430CA, CAALFM_C502500CA, CAALFM_C504920CA, CAALFM_C503810CA, CAALFM_C300130CA, TOS1, C1_13500C_A, RPN13, CAALFM_C406810CA, NHP2, LTP1, CAALFM_CR10500CA, CAALFM_C404520WA, CAALFM_C300630WA, CAALFM_C306490WA, C2_04610C_A, GRE3, CAALFM_C701100CA, BUD23, CAALFM_C306560WA, CAALFM_C303370CA, CAALFM_CR08500WA, CAALFM_C207270WA,
CAALFM_C403300CA, CAALFM_CR04410WA, CAALFM_C103690WA, CAALFM_C108780WA, NUC2, CAALFM_C303200CA, CAALFM_C206320WA, CAALFM_C403400WA, CAALFM_C101680CA, CAALFM_CR06260WA, PGA61, CAALFM_C106030CA, CAALFM_C305660CA, CAALFM_C700460WA, CAALFM_C503690WA, CAALFM_C403710CA, SNM1, CUE5, CAALFM_C703200CA, CAALFM_C307030CA, CAALFM_C602450WA, CAALFM_C602680WA, PHO88, ERV46, CAALFM_C702310CA,
CAALFM_C405440CA, CAALFM_C406170CA, CAALFM_C200270CA, CAALFM_C101910WA, SEM1, CAALFM_C404360WA, CAALFM_C208520CA, CAALFM_C201680CA, C2_04410W_A, CAALFM_C501190WA, CAALFM_C106560WA, CAALFM_C110320WA, CAALFM_C106670WA, CAALFM_C206270WA, CAALFM_C111390WA, PPT1, CAALFM_C110980WA, ALD6, RLI1, CAALFM_C404930CA, CAALFM_CR01440CA, MTG1, CAALFM_C701030CA, RPS10, CAALFM_C505020CA,
CAALFM_CR03980WA, NOP13, CAALFM_C305440CA, CAALFM_C405970WA, CAALFM_CR03870WA, ASN1, CAALFM_C305950WA, CAALFM_C205580WA, SEC72, ASG7, CAALFM_CR09640CA, PGA39, CAALFM_CR02960WA, CAALFM_C112680WA, CAALFM_C111950WA, CAALFM_C300520WA, DOG1, CAALFM_C110310WA, CAALFM_C109550WA, CAALFM_C502450WA, EHD3, SPP1, CAALFM_CR00090CA, NRI2, PGA28,
ASR2, CAALFM_C107130CA, CAALFM_C702350CA, CAALFM_C404650WA, PHB1, CAALFM_C403480CA, CAALFM_C406670WA, CAALFM_C105930CA, CAALFM_C700210CA, C3_02990C_A, CAALFM_C307370WA, CAALFM_C110960WA, CAALFM_C109430WA, CAALFM_C403720CA, CAALFM_C112900WA, CAALFM_C701500WA, PGA34, CAALFM_C105450WA, CAALFM_C603420WA, AMN1, CAALFM_C604450WA, CAALFM_C100880WA, SGT2, CAALFM_C307930CA, HLJ1,
PEX17, MAK32, CAALFM_C100410CA, SAM4, C3_02900W_A, CAALFM_C113290WA, CAALFM_C301340WA, CAALFM_C602200CA, CAALFM_C105440CA, TIM54, CAALFM_C301190CA, CAALFM_CR09500CA, RIM2, VPS75, CAALFM_C111290WA, CAALFM_C500390CA, PTR3, CAALFM_C203150CA, TOA2, CAALFM_C401310WA, MSC7, CAALFM_C702560WA, CAALFM_CR08080WA, CAALFM_C302410CA, CAALFM_C200230WA,
CAALFM_C100700WA, RVB2, CAALFM_C100090WA, CAALFM_CR01630CA, CAALFM_CR08880CA, CAALFM_C305060WA, MEA1, CAALFM_C604480CA, HRT2, CAALFM_C209250WA, CAALFM_C110360CA, CAALFM_C307120WA, CAALFM_C403320WA, CAALFM_C202050CA, CAALFM_C107920WA, PRE1, CAALFM_C112070CA, CAALFM_C500920WA, CAALFM_CR06170WA, CAALFM_C209780CA, CAALFM_C505270CA, CAALFM_C504180WA, TAR1, CAALFM_C700260CA, CAALFM_C110690WA,
CAALFM_C704340CA, CAALFM_CR08270WA, CAALFM_C702420CA, CAALFM_C112950WA, HTB1, CAALFM_C209310CA, SDC1, ALK2, C2_05880W_A, CAALFM_C500060CA, CAALFM_C704140CA, CAALFM_CR06820WA, CAALFM_C106640CA, CAALFM_C200400CA, CAALFM_C304510WA, CAALFM_C207740WA, CAALFM_C200860CA, POT1, CAALFM_CR06990WA, SPO7, CAALFM_CR00040CA, CAALFM_C302340WA, KRE62, OYE2, REI1,
CAALFM_C402080WA, CAALFM_C702460CA, CAALFM_C301780CA, CAALFM_C101180CA, CAALFM_CR05150WA, CAALFM_C210470CA, CAALFM_C203140CA, CAALFM_CR07170WA, CAALFM_C306520CA, CAALFM_C103630WA, PRE3, COG4, SSZ1, CAALFM_C209000CA, CAALFM_CR05500CA, CAALFM_CR05030WA, CR_06190C_A, CAALFM_C114500CA, PDI1, CAALFM_CR03510WA, CAALFM_CR10810CA, MAK16, CAALFM_C503930CA, CAALFM_C603570WA, CHS5,
CAALFM_C503960WA, GLG2, CAALFM_C503410CA, CAALFM_CR04610CA, CAALFM_CR06500CA, SEC22, CAALFM_CR10610CA, CAALFM_C207370WA, CAALFM_C601300WA, CAALFM_C600290WA, CAALFM_CR01670WA, CAALFM_C101890CA, CAALFM_C114160WA, CAALFM_C103840WA, PGA52, CAALFM_C109520CA, AIP2, CAALFM_C100810WA, KCH1, TCP1, SBP1, CAALFM_C501980CA, PRE2, CAALFM_C306270CA, NAA25,
CAALFM_C201230WA, CAALFM_CR05540CA, SSP96, CAALFM_C110140CA, CAALFM_C700330CA, GRX1, CAALFM_C107100CA, CAALFM_CR09140CA, RSC4, CAALFM_C602810CA, CAALFM_C210010CA, CAALFM_C204700CA, CAALFM_C109780CA, CAALFM_C204130WA, CAALFM_CR05140WA, DFG10, CAALFM_C106970CA, CAALFM_C405980CA, CAALFM_C205860CA, CAALFM_C204670WA, STI1, CAALFM_CR08050CA, CAALFM_C405220CA, CAM1, CAALFM_C600180CA,
CAALFM_C306290WA, POX18, TYR1, SLF1, CAALFM_CR09620CA, PGA5, CAALFM_C503510CA, PGA58, SNF12, CAALFM_C203290WA, IDP2, CAALFM_C407040WA, CAALFM_C400210WA, DBP6, CAALFM_C111050WA, CAALFM_C302790WA, CAALFM_C403990CA, CAALFM_CR00820CA, CAALFM_C307800CA, SPC3, CAALFM_C112060CA, CAALFM_C502130WA, GNP1, CAALFM_C400470CA, PRP22,
CAALFM_C102650WA, C2_10330C_A, C4_03080W_A, SFH5, CAALFM_C703230CA, CAALFM_C202700CA, CAALFM_C105520WA, CAALFM_C503490CA, CAALFM_C109060CA, CAALFM_C701010WA, CAALFM_C700600CA, CAALFM_C209980WA, RCE1, CAALFM_C106600WA, CAALFM_C102490CA, CAALFM_CR03470WA, CAALFM_CR03360WA, CAALFM_C701720WA, CAALFM_CR05160CA, DEM1, CAALFM_C107980CA, C2_06400C_A, CAALFM_C701490WA, CAALFM_C403490CA, CAALFM_C105380CA,
CAALFM_C700830CA, CAALFM_CR05880WA, SPB4, CAALFM_C302660WA, C5_03570W_A, CAALFM_CR04820WA, HTA2, ATP5, CAALFM_C306760WA, CAALFM_C400060WA, CAALFM_C100820WA, CAALFM_C102780WA, CAALFM_C405800CA, CAALFM_C113250WA, CAALFM_C200730CA, CIC1, CAALFM_CR07680CA, PGA22, CAALFM_CR02940CA, CAALFM_C701440WA, CAALFM_C205830CA, CAALFM_C202930CA, CAALFM_C602540CA, CAALFM_C210740CA, CAALFM_C405360CA,
CAALFM_C305850WA, CAALFM_C502800CA, CAALFM_C504350CA, C6_01090C_A, CAALFM_C301510WA, C1_06830W_A, PRE6, C1_12860C_A, SPR3, CAALFM_C206630CA, THI4, CAALFM_C200490WA, GTT13, CAALFM_C406090CA, CAALFM_C302620CA, CAALFM_C602380WA, CAALFM_CR07110CA, CAALFM_CR08670CA, CAALFM_C100420WA, FMP27, CAALFM_C101190CA, HSM3, CAALFM_CR00910WA, IFF9, HYR4,
CAALFM_C504380CA, CAALFM_CR00530WA, CAALFM_C505150CA, CAALFM_C104530CA, CAALFM_C300270CA, IFR2, CAALFM_C304170WA, CAALFM_C301970CA, CAALFM_C102830WA, CAALFM_C200840WA, ERG4, CAALFM_C403810WA, SYN8, CAALFM_CR03710CA, CAALFM_CR02780WA, CAALFM_C103150CA, CAALFM_CR10020CA, SAH1, CAALFM_C203890WA, CAALFM_CR03600CA, CAALFM_C209960WA, CAALFM_C504050WA, CAALFM_C306550CA, CAALFM_C703890CA, CAALFM_C501900CA,
CAALFM_C204790CA, CAALFM_C402920WA, CAALFM_C502820CA, YSA1, FAA2-1, CIRT4B, CAALFM_C109280WA, CAALFM_C301120WA, CAALFM_C501590WA, UTP4, CAALFM_C504360CA, CAALFM_C208690CA, CAALFM_C700680WA, AGA1, CAALFM_C110440WA, CAALFM_CR09800CA, CAALFM_CR09460CA, CAALFM_CR07840CA, NAA20, PGA17, AGC1, CAALFM_CR02590CA, HPT1, CAALFM_C700310CA, CAALFM_C206660WA,
CAALFM_CR07200WA, ALD5, CAALFM_CR07140CA, CAALFM_C701000CA, CAALFM_C307430WA, CAALFM_C400290CA, CAALFM_C503040WA, CAALFM_C104620WA, CAALFM_C302040CA, CAALFM_C504030WA, CAALFM_C103990WA, CAALFM_C602330WA, C1_08960W_A, RRP42, CAALFM_CR00870CA, CAALFM_C603370WA, CAALFM_C102950WA, CAALFM_C702660CA, CAALFM_C403370CA, CSP2, C1_09560C_A, CAALFM_C400420CA, CAALFM_C101400CA, CAALFM_C502520WA, PGA38,
CR_06630W_A, CAALFM_C501020CA, CAALFM_C602760WA, CAALFM_CR10280WA, CAALFM_C406160WA, CAALFM_C113770CA, PAM16, CAALFM_C109320CA, CAALFM_CR02670CA, CAALFM_C101710WA, CAALFM_CR06430WA, CAALFM_CR08000CA, IHD1, CAALFM_C102380CA, CAALFM_C113790CA, LPG20, ALK6, RRN3, CAALFM_C600520WA, CAALFM_CR01510CA, CAALFM_C306540CA, CAALFM_CR09610CA, CAALFM_C110190WA, TIF35, CAALFM_C110840CA,
CAALFM_C103170CA, BUL1, CAALFM_CR05130CA, PGA60, URA5, CAALFM_C603990CA, DAL1, CAALFM_CR09580CA, CAALFM_C111260CA, DPP1, PAM17, MON2, DLD2, CAALFM_CR03780CA, CAALFM_C109770WA, CAALFM_C405590WA, CAALFM_CR05200CA, CAALFM_C602930WA, CAALFM_C306730WA, CAALFM_C702170CA, GBP2, CAALFM_C303190CA, CAALFM_C103940WA, CAALFM_CR02300CA, CAALFM_C300990CA,
CAALFM_C603800CA, CAALFM_C205840WA, SHY1, POP3, CAALFM_C110560CA, CAALFM_C106530CA, CAALFM_C602940CA, CAALFM_C604240WA, SEN1, DPH5, MDG1, CAALFM_C201720CA, CAALFM_C203550CA, CAALFM_C202550CA, CAALFM_C109810WA, ILV5, FAL1, CAALFM_CR07940WA, FAT1, CAALFM_C602180WA, OYE22, CAALFM_C405310WA, CAALFM_C209650WA, CAALFM_C209240CA, CAALFM_C403130WA,
CAALFM_CR03020CA, CAALFM_C702630WA, CAALFM_C202750CA, ADH2, CAALFM_C100450CA, SCR1, CAALFM_CR08520CA, CAALFM_C112910WA, ARP5, CAALFM_C207980WA, ANB1, CAALFM_C209570CA, CAALFM_C703650WA, CAALFM_C502810WA, IFA21, CAALFM_C305150WA, MLH3, BUB3, RIT1, AVT1, CAALFM_C401660WA, CAALFM_C601340CA, CAALFM_C701190WA, CAALFM_C601620WA, CAALFM_C206440CA,
CAALFM_CR10380CA, VPS54, CAALFM_C300840CA, CAALFM_C106380CA, CAALFM_C406640CA, QCR9, CAALFM_C603220WA, CAALFM_C111150WA, CAALFM_CR06140WA, PRO3, GOR1, CAALFM_C300050CA, CAALFM_C305990CA, HHF22, CAALFM_C401470WA, FESUR1, CAALFM_C700230WA, CAALFM_C502680WA, CAALFM_CR03480WA, CAALFM_C304440CA, SMC6, CAALFM_C702260WA, CAALFM_C102090CA, C4_01600C_A, CAALFM_CR02340WA,
CAALFM_C200920WA, CAALFM_C400320CA, CAALFM_CR04350CA, CAALFM_C200760CA, RPL30, EVP1, RRP15, CAALFM_C604410CA, CAALFM_C114530WA, CAALFM_C703980WA, CYS4, CAALFM_C307820WA, TEF4, CAALFM_C208750WA, APG7, CAALFM_C403760WA, CAALFM_C210730WA, TIM17, CAALFM_C404760CA, CAALFM_C203570CA, PR26, SPR1, BBC1, CAALFM_C201510CA, CAALFM_C208620WA,
CAALFM_CR09940WA, CAALFM_C502200WA, CAALFM_C105010CA, CAALFM_C109570WA, CAALFM_C502580WA, TOM7, ECM1, CAALFM_C602150CA, CAALFM_CR09840CA, CAALFM_C103180WA, C7_00540W_A, SDH4, CAALFM_C301060WA, RSN1, SRT1, C1_06300W_A, CAALFM_C209880CA, MRV6, NMD3, TRX2, RPN7, CAALFM_C300940WA, CWC22, CAALFM_C109310CA, CAALFM_C406730CA,
CAALFM_C405650WA, CAALFM_C701910CA, CAALFM_C101090CA, SGD1, DBP7, CAALFM_C307630CA, SHE9, CAALFM_C402170CA, CAALFM_CR04600WA, CAALFM_C102760WA, CAALFM_C407000WA, CAALFM_C604420WA, CAALFM_C407200CA, CAALFM_C407160WA, CAALFM_C113330CA, SLD5, CAALFM_C602490CA, CAALFM_C703280CA, CAALFM_C305160CA, CAALFM_C700920CA, CAALFM_C703690WA, CAALFM_CR10200WA, MRPL37, CAALFM_C305400CA, CAALFM_C111020WA,
CAALFM_C407020CA, GVP36, CAALFM_C303560WA, CAALFM_CR04770CA, CAALFM_C701400CA, C4_01580C_A, CAALFM_C500090CA, CAALFM_C305020WA, ISA1, CAALFM_C404800WA, CAALFM_C300910WA, CAALFM_C205160CA, FRP5, C3_06630W_A, CAALFM_C209100CA, ATP19, CAALFM_C301660WA, CAALFM_C110810WA, CAALFM_C303460CA, CAALFM_C102060WA, CAALFM_C307570CA, CAALFM_CR06060WA, CAALFM_C300310CA, CAALFM_C502280CA, CAALFM_C204110WA,
KAR4, ERV25, CAALFM_C600080CA, CAALFM_C304460WA, CAALFM_C301680CA, PRD1, ATO6, CAALFM_C109020WA, CAALFM_CR02700WA, CAALFM_C600270WA, BMT7, CAALFM_C602550WA, CAALFM_C402040WA, C1_09040C_A, TIM12, CAALFM_C603360CA, CAALFM_C204850CA, CAALFM_C404860WA, CAALFM_C204770WA, CAALFM_C103330CA, CAALFM_CR08260CA, CAALFM_CR05580CA, CAALFM_C110350CA, CAALFM_C401710CA, CAALFM_C401960CA,
CAALFM_CR01780WA, CAALFM_C104180WA, SMM1, CAALFM_C402660WA, CAALFM_C504010CA, CAALFM_C204400WA, CAALFM_C106480CA, CAALFM_C306970WA, AKR1, CAALFM_C702210WA, ADH3, CAALFM_C204320WA, CAALFM_CR03530WA, CAALFM_C305460WA, TSM1, TVP18, CAALFM_C700410CA, CAALFM_C402210WA, CAALFM_CR04680CA, CAALFM_C209620WA, CAALFM_CR06690CA, CAALFM_C110410WA, GRP1, CAALFM_CR04710WA, NSP1,
CAALFM_C404110WA, RPT2, RIC1, MEF2, TIF33, CAALFM_C700810WA, SFI1, CAALFM_C402880CA, CAALFM_C114080WA, CAALFM_C306670CA, COX4, PHO8, CAALFM_C111570WA, BUL4, CAALFM_C600560WA, CAALFM_C307100CA, CAALFM_C103950CA, TIM8, CAALFM_C202540WA, CAALFM_CR00160CA, PHO13, SEC63, CBP1, RBR2, CAALFM_C405850CA,
CAALFM_C206800CA, C5_03210C_A, CAALFM_C100970WA, CAALFM_C104910CA, CR_02320W_A, CAALFM_C500250CA, CAALFM_C702920WA, CAALFM_C202390WA, CAALFM_C301150CA, CAALFM_C702290WA, CAALFM_C113600WA, CAALFM_C203130WA, CR_05350W_A, CAALFM_C104040CA, CAALFM_C302920WA, CAALFM_C505130CA, MNN11, CAALFM_C704240CA, CAALFM_C104220CA, PGA15, CAALFM_C209340WA, CAALFM_C102900CA, CAALFM_C406740CA, CAALFM_CR03000CA, COX17,
LEU1, C5_02110W_A, CAALFM_C105250WA, CAALFM_C401460CA, CAALFM_C501410CA, CAALFM_CR10430CA, CAALFM_C107530WA, CAALFM_C603470WA, TIM10, CAALFM_C600930CA, CAALFM_C112540WA, ARL3, IML2, CAALFM_C304700WA, CAALFM_C110250CA, CAALFM_C112330WA, CAALFM_C304720CA, CAALFM_C503850WA, BFA1, CAALFM_C104960CA, GAC2, CAALFM_C203500WA, CAALFM_C603000CA, OPI3, CAALFM_C205870WA,
CAALFM_C500230CA, RPL7, CAALFM_C304540CA, EGD2, HBR2, CAALFM_C107990CA, MODF, CAALFM_C112630CA, CAALFM_C500610CA, CAALFM_C111920WA, CAALFM_C101080WA, UBP1, CAALFM_C307290WA, CAALFM_C603820CA, SWD3, SRD1, CAF16, CAALFM_C200650WA, NCE4, CDC34, CR_06200C_A, CAALFM_CR07690WA, DSL1, CAALFM_C209680WA, ATP7,
ECS2, CAALFM_C112720CA, CAALFM_C600940CA, CAALFM_C302930WA, ELC1, CAALFM_CR02420WA, FRP3, CAALFM_C113820CA, CAALFM_C110910CA, NRI1, CAALFM_C112870CA, CAALFM_C601380CA, VPS8, HFL2, CAALFM_C403950CA, ATX1
